microRNA set: CDKN1B
Species: Homo sapiens
Database: miEAA, NPInter mature

microRNAs (235):
hsa-miR-127-3p, hsa-miR-302f, hsa-miR-601, hsa-miR-130a-3p, hsa-miR-3148, hsa-miR-302a-3p, hsa-miR-105-3p, hsa-miR-7-2-3p, hsa-miR-543, hsa-miR-4290, hsa-miR-629-3p, hsa-miR-1261, hsa-miR-599, hsa-miR-548a-3p, hsa-miR-124-3p, hsa-miR-3163, hsa-miR-181d-5p, hsa-miR-362-3p, hsa-miR-187-3p, hsa-miR-545-3p, hsa-miR-630, hsa-miR-593-3p, hsa-miR-1290, hsa-miR-140-3p, hsa-miR-1284,
hsa-miR-205-3p, hsa-miR-759, hsa-miR-323a-3p, hsa-miR-126-3p, hsa-miR-485-3p, hsa-miR-496, hsa-miR-181a-3p, hsa-miR-502-3p, hsa-miR-577, hsa-miR-224-3p, hsa-miR-548v, hsa-miR-302c-3p, hsa-miR-466, hsa-miR-3171, hsa-miR-590-3p, hsa-miR-3065-3p, hsa-miR-548d-3p, hsa-miR-93-3p, hsa-miR-152-3p, hsa-miR-581, hsa-miR-29a-3p, hsa-miR-423-3p, hsa-miR-122-3p, hsa-miR-199a-3p, hsa-miR-455-3p,
hsa-miR-190a-5p, hsa-miR-452-3p, hsa-miR-2113, hsa-miR-580-3p, hsa-miR-1248, hsa-miR-342-3p, hsa-miR-550a-5p, hsa-miR-500b-5p, hsa-miR-4289, hsa-miR-1265, hsa-miR-493-3p, hsa-miR-539-5p, hsa-miR-513b-5p, hsa-miR-890, hsa-miR-656-3p, hsa-miR-194-5p, hsa-miR-4262, hsa-miR-218-1-3p, hsa-miR-512-3p, hsa-miR-421, hsa-miR-4254, hsa-miR-101-3p, hsa-miR-1271-5p, hsa-miR-33b-3p, hsa-miR-524-3p,
hsa-miR-517-5p, hsa-miR-515-3p, hsa-miR-196b-3p, hsa-miR-519a-3p, hsa-miR-20b-3p, hsa-miR-1909-3p, hsa-miR-374b-3p, hsa-miR-98-5p, hsa-miR-1208, hsa-miR-148a-3p, hsa-miR-200b-3p, hsa-miR-3146, hsa-miR-513a-3p, hsa-miR-199b-3p, hsa-miR-138-1-3p, hsa-miR-1825, hsa-miR-488-3p, hsa-miR-569, hsa-miR-182-3p, hsa-miR-4284, hsa-miR-26a-2-3p, hsa-miR-520d-3p, hsa-miR-518f-3p, hsa-miR-7-1-3p, hsa-miR-1279,
hsa-miR-4310, hsa-miR-520c-3p, hsa-miR-1207-3p, hsa-miR-934, hsa-miR-103a-2-5p, hsa-miR-154-3p, hsa-miR-141-3p, hsa-miR-181c-3p, hsa-miR-519e-3p, hsa-miR-505-3p, hsa-miR-148b-3p, hsa-miR-1827, hsa-miR-302d-3p, hsa-miR-626, hsa-miR-3152-3p, hsa-miR-758-3p, hsa-miR-433-3p, hsa-miR-508-3p, hsa-miR-548e-3p, hsa-miR-149-3p, hsa-miR-548o-3p, hsa-miR-548p, hsa-miR-372-3p, hsa-miR-373-3p, hsa-miR-548l,
hsa-miR-583, hsa-miR-1245a, hsa-miR-643, hsa-miR-651-5p, hsa-miR-4307, hsa-miR-619-3p, hsa-miR-28-3p, hsa-miR-4255, hsa-miR-1247-5p, hsa-miR-24-2-5p, hsa-miR-374a-3p, hsa-miR-600, hsa-miR-379-3p, hsa-miR-136-3p, hsa-miR-30a-3p, hsa-miR-150-3p, hsa-miR-30e-3p, hsa-miR-3200-3p, hsa-miR-523-3p, hsa-miR-4282, hsa-miR-495-3p, hsa-miR-23a-3p, hsa-miR-377-3p, hsa-miR-519c-3p, hsa-miR-4302,
hsa-miR-511-5p, hsa-miR-518e-3p, hsa-miR-3184-5p, hsa-miR-222-3p, hsa-miR-429, hsa-miR-196a-3p, hsa-miR-575, hsa-miR-522-3p, hsa-miR-103b, hsa-miR-548x-3p, hsa-miR-96-3p, hsa-miR-650, hsa-miR-146a-3p, hsa-miR-1231, hsa-miR-23b-3p, hsa-miR-648, hsa-miR-3145-3p, hsa-miR-551b-3p, hsa-miR-186-3p, hsa-miR-449b-3p, hsa-miR-376a-5p, hsa-miR-520e-3p, hsa-miR-3121-3p, hsa-miR-155-3p, hsa-miR-330-3p,
hsa-miR-302e, hsa-miR-561-3p, hsa-miR-224-5p, hsa-miR-32-3p, hsa-miR-219a-1-3p, hsa-miR-570-3p, hsa-miR-595, hsa-miR-449c-3p, hsa-miR-602, hsa-miR-525-3p, hsa-miR-34b-3p, hsa-miR-568, hsa-miR-411-3p, hsa-miR-892c-3p, hsa-miR-942-5p, hsa-miR-760, hsa-miR-139-3p, hsa-miR-450b-3p, hsa-miR-625-3p, hsa-miR-4676-3p, hsa-miR-548m, hsa-miR-1206, hsa-miR-607, hsa-miR-578, hsa-miR-1305,
hsa-miR-940, hsa-miR-548c-3p, hsa-miR-302b-3p, hsa-miR-1911-3p, hsa-miR-335-3p, hsa-miR-4276, hsa-miR-30c-1-3p, hsa-miR-526a-5p, hsa-miR-30d-3p, hsa-miR-190b-5p, hsa-miR-3143, hsa-miR-518d-3p, hsa-miR-33a-3p, hsa-miR-2110, hsa-miR-802, hsa-miR-520a-3p, hsa-miR-587, hsa-miR-1301-3p, hsa-miR-877-3p, hsa-miR-624-3p, hsa-miR-3133, hsa-miR-200c-3p, hsa-miR-519b-3p, hsa-miR-1323, hsa-miR-520f-3p,
hsa-miR-1914-3p, hsa-miR-142-3p, hsa-miR-371a-3p, hsa-miR-552-3p, hsa-miR-885-3p, hsa-miR-181b-5p, hsa-miR-221-3p, hsa-miR-520b-3p, hsa-miR-30c-2-3p, hsa-miR-26a-1-3p
